Relations of Homo sapiens TRMT10A in curated interaction databases, through Pathway Commons

TRMT10A interacts with AARSD1 (BioGRID) [PMID 22863883]; ARPC1A (BioGRID) [PMID 22863883]; ARPC3 (BioGRID) [PMID 22863883]; ARPC5L (BioGRID) [PMID 22863883]; CALU (BioGRID) [PMID 22863883]; DCTN1 (BioGRID) [PMID 35831314]; DEK (BioGRID) [PMID 35831314]; MAD2L1 (IntAct/BioGRID) [PMID 26496610]; PPP2R5E (BioGRID) [PMID 22863883]; PRKACA (BioGRID) [PMID 22863883]; PTGES3L-AARSD1 (BioGRID) [PMID 22863883]; RANGAP1 (BioGRID) [PMID 35831314]; SAE1 (BioGRID) [PMID 22863883]; SF3B1 (BioGRID) [PMID 35831314]; SH3GL1 (BioGRID) [PMID 22863883]; SNRNP70 (BioGRID) [PMID 35831314]; SYT2 (BioGRID) [PMID 33961781]; TRIM67 (BioGRID) [PMID 36215168]; TRIM7 (IntAct/BioGRID) [PMID 32296183]; UPF2 (BioGRID) [PMID 35831314]; VIRMA (BioGRID) [PMID 29507755]; ZBTB33 (IntAct/BioGRID) [PMID 26496610]; ZRANB1 (BioGRID) [PMID 35944360].